# macrocephaly-autism syndrome

Organism: Rattus norvegicus
Source: Rat Genome Database disease ontology annotations
Evidence codes: ISO sequence orthology; ISS sequence or structural similarity

A syndrome characterized by macrocephaly, facial phenotypes including square outline with frontal bossing, 'dished-out' midface, biparietal narrowing, and long philtrum, developmental delay and autism that has material basis in heterozygous mutation in the PTEN gene on chromosome 10q23.

Genes annotated directly (2):
- Pten (phosphatase and tensin homolog): ISO from OMIM; ISO from ClinVar PMID:10234502; ISO from CTD PMID:15805158; 2 more
- Wdfy3 (WD repeat and FYVE domain containing 3): ISO from ClinVar PMID:32720330

Identifier: DOID:0060867
Synonyms: autism spectrum disorder (ASD) with macrocephaly; autism spectrum disorder and macrocephaly; macrocephaly-intellectual disability-autism syndrome
Parent terms: is a autosomal dominant disease; is a autistic disorder; is a syndrome; is a Facies; is a Macrocephaly
